Relations of Homo sapiens NOS2 in curated interaction databases, through Pathway Commons

NOS2 interacts with ACTB (HPRD) [PMID 12080081]; ACTN4 (HPRD) [PMID 12960352]; ADRM1 (IntAct/DIP) [PMID 20634424]; AGR2 (BioGRID) [PMID 23438482]; AIFM1 (BioGRID) [PMID 23438482]; AKR1B10 (BioGRID) [PMID 23438482]; ALDH1A1 (BioGRID) [PMID 23438482]; ALDH3B1 (BioGRID) [PMID 23438482]; ASPH (BioGRID) [PMID 23438482]; ATP2A2 (BioGRID) [PMID 23438482]; BAG2 (BioGRID) [PMID 23438482]; C1QBP (BioGRID) [PMID 23438482]; CAD (BioGRID) [PMID 23438482]; CALM1 (BioGRID) [PMID 19358819, 19737939, 22486744, 23438482]; CALM2 (BioGRID) [PMID 19358819, 19737939, 22486744, 23438482]; CALM3 (BioGRID) [PMID 19358819, 19737939, 22486744, 23438482]; CALU (BioGRID) [PMID 23438482]; CAV1 (BioGRID/HPRD) [PMID 11114180]; CCT2 (BioGRID) [PMID 23438482]; CCT3 (BioGRID) [PMID 23438482]; CCT4 (BioGRID) [PMID 23438482]; CCT5 (BioGRID) [PMID 23438482]; CCT6A (BioGRID) [PMID 23438482]; CCT7 (BioGRID) [PMID 23438482]; CCT8 (BioGRID) [PMID 23438482].
NOS2 interacts with CDIPT (BioGRID) [PMID 23438482]; CLIC4 (BioGRID) [PMID 31536960]; CLNS1A (BioGRID) [PMID 23438482]; COPRS (BioGRID) [PMID 23438482]; CUL5 (BioGRID) [PMID 21199876, 23438482]; DDX3X (BioGRID) [PMID 23438482]; DICER1 (BioGRID) [PMID 23438482]; DNAJA1 (BioGRID) [PMID 23438482]; DNAJA2 (BioGRID) [PMID 23438482]; DNAJA3 (BioGRID) [PMID 23438482]; DNAJC7 (BioGRID) [PMID 23438482]; ELOB (BioGRID) [PMID 23438482]; ELOC (BioGRID) [PMID 21199876]; EMD (BioGRID) [PMID 23438482]; ENO1 (BioGRID) [PMID 31536960]; FASN (BioGRID) [PMID 23438482]; FAT1 (BioGRID) [PMID 23438482]; FBXO45 (BioGRID) [PMID 23438482]; GAPDH (IntAct) [PMID 25417112]; GATD3 (BioGRID) [PMID 31536960]; HACD3 (BioGRID) [PMID 23438482]; HADH (BioGRID) [PMID 31536960]; HERC1 (BioGRID) [PMID 23438482]; HINT1 (BioGRID) [PMID 31536960]; HINT2 (BioGRID) [PMID 31536960].
NOS2 interacts with HKDC1 (BioGRID) [PMID 23438482]; HNRNPA1 (BioGRID) [PMID 23438482]; HNRNPF (BioGRID) [PMID 23438482]; HSP90AA1 (BioGRID) [PMID 12855682, 23438482]; HSP90AB1 (BioGRID) [PMID 23438482]; HSPA2 (BioGRID) [PMID 23438482]; HSPA4 (BioGRID) [PMID 23438482]; HSPA5 (BioGRID) [PMID 23438482]; HSPA6 (BioGRID) [PMID 23438482]; HSPA9 (BioGRID) [PMID 23438482]; HSPB1 (BioGRID) [PMID 23438482]; HSPD1 (BioGRID) [PMID 23438482]; HSPH1 (BioGRID) [PMID 23438482]; HUWE1 (BioGRID) [PMID 23438482]; ICAM1 (BioGRID) [PMID 23438482]; KPNB1 (BioGRID) [PMID 23438482]; KRT18 (BioGRID) [PMID 23438482]; KRT8 (BioGRID) [PMID 23438482]; KRT81 (BioGRID) [PMID 23438482]; LGALS3BP (BioGRID) [PMID 23438482]; LYZ (IntAct) [PMID 25417112]; MPST (BioGRID) [PMID 31536960]; MYCBP2 (BioGRID) [PMID 23438482]; NAP1L1 (BioGRID) [PMID 23438482]; NDUFAB1 (BioGRID) [PMID 31536960].
NOS2 interacts with NHERF1 (BioGRID/HPRD) [PMID 12080081]; NME2 (BioGRID) [PMID 23438482]; NOS1 (BioGRID) [PMID 33961781]; NPM1 (BioGRID) [PMID 23438482]; NUDCD1 (IntAct) [PMID 29021621]; PARK7 (BioGRID) [PMID 31536960]; PARP4 (BioGRID) [PMID 23438482]; PCBP1 (BioGRID) [PMID 23438482]; PCBP2 (BioGRID) [PMID 23438482]; PDP1 (BioGRID) [PMID 31536960]; PEX5 (BioGRID) [PMID 20178365]; PLEC (BioGRID) [PMID 23438482]; PPA2 (BioGRID) [PMID 31536960]; PPM1B (BioGRID) [PMID 23438482]; PPP2R1A (BioGRID) [PMID 23438482]; PPP6C (BioGRID) [PMID 23438482]; PRKDC (BioGRID) [PMID 23438482]; PSMA1 (BioGRID) [PMID 23438482]; PSMA2 (BioGRID) [PMID 23438482]; PSMA3 (BioGRID) [PMID 23438482]; PSMA4 (BioGRID) [PMID 23438482]; PSMA5 (BioGRID) [PMID 23438482]; PSMA6 (BioGRID) [PMID 23438482]; PSMA7 (BioGRID) [PMID 23438482]; PSMB7 (BioGRID) [PMID 23438482].
NOS2 interacts with PSMC1 (BioGRID) [PMID 23438482]; PSMC2 (BioGRID) [PMID 23438482]; PSMC3 (BioGRID) [PMID 23438482]; PSMC4 (BioGRID) [PMID 23438482]; PSMC5 (BioGRID) [PMID 23438482]; PSMC6 (BioGRID) [PMID 23438482]; PSMD11 (BioGRID) [PMID 23438482]; PSMD12 (BioGRID) [PMID 23438482]; PSMD13 (BioGRID) [PMID 23438482]; PSMD14 (BioGRID) [PMID 23438482]; PSMD2 (BioGRID) [PMID 23438482]; PSMD3 (BioGRID) [PMID 23438482]; PSMD4 (BioGRID) [PMID 23438482]; PSMD6 (BioGRID) [PMID 23438482]; PSMD7 (BioGRID) [PMID 23438482]; PSMD8 (BioGRID) [PMID 23438482]; PTBP1 (BioGRID) [PMID 23438482]; PTGES3 (BioGRID) [PMID 23438482]; QPCTL (BioGRID) [PMID 23438482]; RAB11FIP5 (BioGRID) [PMID 31536960]; RAC1 (BioGRID/HPRD) [PMID 11457725]; RAC2 (BioGRID/HPRD) [PMID 11457725]; RARA (BioGRID) [PMID 23438482]; RCN1 (BioGRID) [PMID 23438482]; RCN2 (BioGRID) [PMID 23438482].
NOS2 interacts with RING1 (BioGRID) [PMID 27623813]; RPL23 (BioGRID) [PMID 23438482]; RPL31 (BioGRID) [PMID 23438482]; RPL5 (BioGRID) [PMID 23438482]; RPL7 (BioGRID) [PMID 23438482]; RPS17 (BioGRID) [PMID 23438482]; RPS18 (BioGRID) [PMID 23438482]; RPS27A (DIP) [PMID 20634424]; RPS3 (BioGRID) [PMID 23438482]; RPS3A (BioGRID) [PMID 23438482]; RPS4X (BioGRID) [PMID 23438482]; RUVBL2 (BioGRID) [PMID 23438482]; S100A8 (IntAct) [PMID 25417112]; S100A9 (IntAct) [PMID 25417112]; SERPINE1 (BioGRID) [PMID 23438482]; SKP1 (BioGRID) [PMID 23438482]; SLC25A3 (BioGRID) [PMID 23438482]; SLC25A5 (BioGRID) [PMID 23438482]; SLC3A2 (BioGRID) [PMID 23438482]; SLC7A5 (BioGRID) [PMID 23438482]; SMN1 (BioGRID) [PMID 23438482]; SMN2 (BioGRID) [PMID 23438482]; SNRPB (BioGRID) [PMID 23438482]; SNRPD3 (BioGRID) [PMID 23438482]; SOD1 (BioGRID) [PMID 31536960].
NOS2 interacts with SPSB1 (BioGRID) [PMID 20603330, 21199876, 21549100, 23438482]; SPSB2 (BioGRID) [PMID 20603330, 21199876, 21549100, 23438482, 28549582, 33862200]; SPSB4 (BioGRID) [PMID 20603330, 21199876]; SQOR (BioGRID) [PMID 23438482]; SRC (HPRD) [PMID 16116474]; SSBP1 (BioGRID) [PMID 23438482]; SSR4 (BioGRID) [PMID 23438482]; STIP1 (BioGRID) [PMID 23438482]; STRAP (BioGRID) [PMID 23438482]; STUB1 (BioGRID) [PMID 18955503]; TCP1 (BioGRID) [PMID 23438482]; TIMM50 (BioGRID) [PMID 23438482]; TNFAIP2 (BioGRID) [PMID 23438482]; TRIM21 (BioGRID) [PMID 23438482]; TRIM67 (BioGRID) [PMID 36215168]; TUBB6 (BioGRID) [PMID 23438482]; TXNDC12 (BioGRID) [PMID 31536960]; UBA52 (DIP) [PMID 20634424]; UBB (DIP) [PMID 20634424]; UBC (IntAct/DIP) [PMID 20634424]; UCHL5 (IntAct/DIP/BioGRID) [PMID 20634424, 23438482]; VCP (BioGRID) [PMID 23438482]; XRCC5 (BioGRID) [PMID 23438482]; YBX1 (BioGRID) [PMID 23438482]; YWHAE (BioGRID) [PMID 23438482].
NOS2 interacts with YWHAG (BioGRID) [PMID 23438482]; YWHAQ (BioGRID) [PMID 23438482]; YWHAZ (BioGRID) [PMID 23438482]; ZSWIM8 (BioGRID) [PMID 23438482].
NOS2 is in a complex with S100A8 (IntAct/CORUM) [PMID 14681455, 25417112]; S100A9 (IntAct/CORUM) [PMID 14681455, 25417112].